# positive regulation of dendritic cell apoptotic process

Organism: Canis lupus familiaris
Source: Gene Ontology annotations
Aspect: biological process
Evidence codes: ISS sequence or structural similarity

Any process that activates or increases the frequency, rate or extent of dendritic cell apoptotic process.

Genes annotated directly (1):
- RAPGEF2 (Rap guanine nucleotide exchange factor 2): involved in, ISS

Identifier: GO:2000670
Parent terms: is a positive regulation of leukocyte apoptotic process; is a regulation of dendritic cell apoptotic process
Regulates: positively regulates dendritic cell apoptotic process
